presumptive shield
Danio rerio, ZFIN single-gene phenotypes, by affected structure or process

Presumptive structure fated to become the shield.  Defined by fate mapping.

Identifier: ZFA:0001121
Parent terms: is a presumptive structure
Aspect: zebrafish anatomy

Genes whose perturbation gives this phenotype (1):
- pnhd (pinhead): (increased distribution) TU + MO1-pnhd ZDB-PUB-200221-16; (increased distribution) pnhd<ioz11/ioz11> (TU) ZDB-PUB-200221-16
